Organism: Danio rerio
Source: Alliance of Genome Resources curated wild-type expression
Aspect: zebrafish anatomy

Genes expressed here (274):
- acsl4b: (Segmentation:14-19 somites, RNA in situ)
- adcyap1a: (Pharyngula:Prim-5, RNA in situ) PMID:12483690; (Pharyngula:Prim-15, RNA in situ) PMID:12483690; 1 more
- adipor1b: (Segmentation:14-19 somites, RNA in situ)
- adrb3a: (Pharyngula:Prim-15, RNA in situ); (Segmentation:20-25 somites, RNA in situ); 4 more
- agr2: (Pharyngula:Prim-25, RNA in situ) PMID:17175205; (Segmentation:20-25 somites, RNA in situ) PMID:34962934; 6 more
- ahcyl1: (Pharyngula:Prim-5, RNA in situ); (Segmentation:20-25 somites, RNA in situ); 2 more
- ahr2: (Pharyngula:Prim-25, RNA in situ) PMID:12151636
- aifm1: (Hatching:Long-pec, RNA in situ); (Pharyngula:High-pec, RNA in situ); 6 more
- amotl2a: (Segmentation:10-13 somites, RNA in situ) PMID:17293535
- anxa11b: (Pharyngula:Prim-5, RNA in situ); (Segmentation:20-25 somites, RNA in situ); 3 more
- anxa4: (Pharyngula:Prim-15, RNA in situ) PMID:25176043; (Pharyngula:Prim-25, RNA in situ) PMID:25176043
- ap1s1: (Segmentation:14-19 somites, RNA in situ)
- arfgap3: (Segmentation:26+ somites, RNA in situ); (Segmentation:14-19 somites, RNA in situ); 2 more
- arfip2b: (Pharyngula:Prim-25, RNA in situ); (Pharyngula:Prim-15, RNA in situ); 4 more
- arhgap29a: (Pharyngula:Prim-5, RNA in situ) PMID:19308258
- arhgef7b: (Pharyngula:Prim-15, RNA in situ); (Segmentation:20-25 somites, RNA in situ); 6 more
- arnt2: (Pharyngula:Prim-5, RNA in situ) PMID:12151636
- asph: (Segmentation:14-19 somites, RNA in situ)
- atp1b1a: (Segmentation:14-19 somites, RNA in situ)
- atp5if1b: (Segmentation:14-19 somites, RNA in situ)
- atp6v1aa: (Segmentation:14-19 somites, RNA in situ)
- bambia (BMP and activin membrane bound inhibitor a): (Segmentation:14-19 somites, RNA in situ)
- bhlha15: (Pharyngula:Prim-25, RNA in situ) PMID:17531198; (Hatching:Long-pec, RNA in situ) PMID:17531198; 1 more
- bmp4: (Segmentation:14-19 somites, RNA in situ) PMID:27747403
- ca8: (Pharyngula:Prim-25, RNA in situ); (Segmentation:20-25 somites, RNA in situ); 3 more
- cacnb1: (Segmentation:14-19 somites, RNA in situ)
- cadps2: (Segmentation:20-25 somites, RNA in situ); (Segmentation:14-19 somites, RNA in situ); 2 more
- calr: (Segmentation:14-19 somites, RNA in situ)
- calr3a: (Segmentation:14-19 somites, RNA in situ)
- calr3b: (Segmentation:26+ somites, RNA in situ); (Pharyngula:Prim-5, RNA in situ); 2 more
- camk2b1 (calcium/calmodulin dependent protein kinase II beta 1): (Pharyngula:Prim-5, RNA in situ) PMID:17103413
- camk2d1: (Pharyngula:Prim-5, RNA in situ) PMID:17103413
- canx: (Segmentation:14-19 somites, RNA in situ) PMID:23873374; (Segmentation:10-13 somites, RNA in situ) PMID:23873374; 9 more
- capn2b: (Segmentation:14-19 somites, RNA in situ); (Pharyngula:Prim-15, RNA in situ); 6 more
- capn5a: (Pharyngula:Prim-5, RNA in situ) PMID:30029251
- capns1a: (Segmentation:26+ somites, RNA in situ); (Pharyngula:Prim-5, RNA in situ) PMID:18265014; 3 more
- cars1: (Segmentation:14-19 somites, RNA in situ)
- cc2d1a (coiled-coil and C2 domain containing 1A): (Pharyngula:Prim-15, RNA in situ) PMID:33196317
- ccdc149a (coiled-coil domain containing 149a): (Segmentation:26+ somites, RNA in situ); (Segmentation:14-19 somites, RNA in situ); 2 more
- cd63: (Segmentation:20-25 somites, RNA in situ); (Pharyngula:Prim-25, RNA in situ); 10 more
- cdk5rap3: (Segmentation:14-19 somites, RNA in situ)
- cdkn1a: (Pharyngula:Prim-5, RNA in situ) PMID:20430021
- cela1.6: (Segmentation:26+ somites, RNA in situ); (Segmentation:14-19 somites, RNA in situ); 2 more
- chid1: (Segmentation:14-19 somites, RNA in situ)
- cited4b: (Segmentation:14-19 somites, RNA in situ); (Segmentation:26+ somites, RNA in situ); 3 more
- cldn3c: (Segmentation:26+ somites, RNA in situ); (Segmentation:20-25 somites, RNA in situ); 4 more
- cldn7b: (Segmentation:20-25 somites, RNA in situ); (Pharyngula:Prim-5, RNA in situ); 1 more
- cldnf (claudin f): (Segmentation:20-25 somites, RNA in situ); (Pharyngula:Prim-25, RNA in situ); 3 more
- cnfn (cornifelin): (Segmentation:26+ somites, RNA in situ); (Pharyngula:Prim-15, RNA in situ); 3 more
- copa: (Segmentation:14-19 somites, RNA in situ)
- copb2: (Segmentation:14-19 somites, RNA in situ)
- csrp1a: (Segmentation:14-19 somites, RNA in situ)
- cst14a.2: (Pharyngula:Prim-25, RNA in situ); (Segmentation:20-25 somites, RNA in situ); 3 more
- ctslb: (Hatching:Long-pec, RNA in situ) PMID:39437839; (Hatching:Long-pec, RNA in situ); 37 more
- cyp26a1: (Pharyngula:Prim-5, RNA in situ)
- dapl1b.1: (Segmentation:20-25 somites, RNA in situ); (Hatching:Long-pec, RNA in situ); 3 more
- dnajb11: (Segmentation:14-19 somites, RNA in situ)
- dnajb9b (DnaJ heat shock protein family (Hsp40) member B9b): (Pharyngula:Prim-5, RNA in situ); (Segmentation:20-25 somites, RNA in situ); 2 more
- dnajc3a: (Pharyngula:Prim-5, RNA in situ); (Segmentation:14-19 somites, RNA in situ); 2 more
- dnase1l1: (Pharyngula:Prim-5, RNA in situ); (Segmentation:20-25 somites, RNA in situ); 2 more
- dsela: (Segmentation:14-19 somites, RNA in situ) PMID:25793894; (Pharyngula:Prim-25, RNA in situ) PMID:25793894; 2 more
- dselb: (Pharyngula:Prim-25, RNA in situ) PMID:25793894; (Hatching:Long-pec, RNA in situ) PMID:25793894; 1 more
- dusp14: (Segmentation:26+ somites, RNA in situ); (Segmentation:14-19 somites, RNA in situ); 2 more
- edem1: (Segmentation:14-19 somites, RNA in situ)
- eef1a1l1: (Pharyngula:Prim-5, RNA in situ)
- eef2k: (Segmentation:20-25 somites, RNA in situ); (Segmentation:26+ somites, RNA in situ); 1 more
- eif4eb: (Segmentation:14-19 somites, RNA in situ)
- ell2: (Segmentation:14-19 somites, RNA in situ)
- eml2: (Pharyngula:Prim-15, RNA in situ); (Segmentation:14-19 somites, RNA in situ); 6 more
- epcam: (Segmentation:14-19 somites, RNA in situ); (Segmentation:20-25 somites, RNA in situ); 2 more
- erlec1: (Segmentation:20-25 somites, RNA in situ); (Segmentation:14-19 somites, RNA in situ); 2 more
- esrp2: (Pharyngula:Prim-5, RNA in situ) PMID:29180615; (Segmentation:14-19 somites, RNA in situ) PMID:29180615
- ezrb: (Segmentation:14-19 somites, RNA in situ)
- f11r.1 (F11 receptor, tandem duplicate 1): (Pharyngula:Prim-5, RNA in situ); (Segmentation:20-25 somites, RNA in situ); 5 more
- fam49al: (Pharyngula:Prim-5, RNA in situ) PMID:27827822; (Pharyngula:Prim-25, RNA in situ) PMID:27827822
- fcho2: (Pharyngula:Prim-25, RNA in situ); (Segmentation:20-25 somites, RNA in situ); 6 more
- fgf6a: (Segmentation:14-19 somites, RNA in situ)
- flcn: (Pharyngula:Prim-5, RNA in situ) PMID:27391801
- fmnl2b: (Pharyngula:Prim-5, RNA in situ) PMID:23072729
- fosb: (Hatching:Long-pec, RNA in situ) PMID:36077499; (Pharyngula:Prim-5, RNA in situ) PMID:36077499
- fosl1b: (Pharyngula:Prim-5, RNA in situ) PMID:36077499
- fosl2: (Hatching:Long-pec, RNA in situ) PMID:36077499
- foxa3: (Segmentation:14-19 somites, RNA in situ) PMID:17945029
- foxe3: (Pharyngula:Prim-5, RNA in situ) PMID:18327772
- foxo6a: (Pharyngula:Prim-5, RNA in situ)
- foxp1b: (Segmentation:20-25 somites, RNA in situ) PMID:17876603
- fras1: (Segmentation:14-19 somites, RNA in situ)
- ftr83 (finTRIM family, member 83): (Pharyngula:Prim-5, RNA in situ); (Segmentation:20-25 somites, RNA in situ); 1 more
- gadd45ga (growth arrest and DNA damage inducible gamma a): (Pharyngula:Prim-15, RNA in situ); (Hatching:Long-pec, RNA in situ); 5 more
- galnt6: (Pharyngula:Prim-25, RNA in situ); (Pharyngula:Prim-5, RNA in situ); 4 more
- galnt8b.1 (polypeptide N-acetylgalactosaminyltransferase 8b, tandem duplicate 1): (Pharyngula:Prim-5, RNA in situ) PMID:25026003
- gdf6a (growth differentiation factor 6a): (Segmentation:14-19 somites, RNA in situ) PMID:7734395; (Segmentation:26+ somites, RNA in situ) PMID:7734395
- gid8b: (Segmentation:14-19 somites, RNA in situ)
- glulb (glutamate-ammonia ligase (glutamine synthase) b): (Hatching:Long-pec, RNA in situ); (Pharyngula:Prim-25, RNA in situ)
- gmppb: (Segmentation:14-19 somites, RNA in situ)
- gnav1: (Hatching:Long-pec, RNA in situ) PMID:38727814; (Pharyngula:Prim-5, RNA in situ) PMID:38727814
- golga5: (Segmentation:14-19 somites, RNA in situ)
- grtp1a: (Segmentation:14-19 somites, RNA in situ)
- gsnb: (Pharyngula:Prim-5, RNA in situ); (Pharyngula:Prim-25, RNA in situ)
- gtpbp1l: (Segmentation:14-19 somites, RNA in situ)
- hapln3: (Pharyngula:Prim-5, RNA in situ) PMID:23293587
- hax1 (HCLS1 associated protein X-1): (Segmentation:14-19 somites, RNA in situ)
- hdlbpa (high density lipoprotein binding protein a): (Pharyngula:Prim-5, RNA in situ); (Segmentation:20-25 somites, RNA in situ); 2 more
- he1.1: (Pharyngula:Prim-15, RNA in situ) PMID:19158429; (Pharyngula:Prim-15, RNA in situ); 11 more
- hectd3: (Segmentation:14-19 somites, RNA in situ)
- hes1: (Pharyngula:Prim-25, RNA in situ) PMID:31301200; (Pharyngula:Prim-5, RNA in situ) PMID:31301200
- hivep2a (HIVEP zinc finger 2a): (Pharyngula:Prim-5, RNA in situ); (Segmentation:20-25 somites, RNA in situ); 3 more
- hk2: (Segmentation:14-19 somites, RNA in situ)
- hm13 (histocompatibility (minor) 13): (Segmentation:14-19 somites, RNA in situ)
- hmcn2: (Segmentation:20-25 somites, RNA in situ); (Pharyngula:Prim-5, RNA in situ); 2 more
- hopx: (Pharyngula:Prim-15, RNA in situ); (Hatching:Long-pec, RNA in situ); 6 more
- hpca: (Segmentation:20-25 somites, RNA in situ); (Segmentation:26+ somites, RNA in situ); 2 more
- hsp90b1: (Segmentation:20-25 somites, RNA in situ); (Pharyngula:Prim-5, RNA in situ); 1 more
- hspa5: (Segmentation:14-19 somites, RNA in situ); (Segmentation:20-25 somites, RNA in situ); 3 more
- hyou1: (Segmentation:14-19 somites, RNA in situ); (Pharyngula:Prim-5, RNA in situ)
- ical1: (Segmentation:14-19 somites, RNA in situ)
- id:ibd5063: (Pharyngula:Prim-5, RNA in situ)
- id:ibd5098: (Pharyngula:Prim-5, RNA in situ)
- igfn1.1: (Hatching:Long-pec, RNA in situ); (Pharyngula:Prim-15, RNA in situ); 5 more
- im:6910558: (Segmentation:14-19 somites, RNA in situ)
- im:7142863 (im:7142863): (Segmentation:14-19 somites, RNA in situ)
- im:7148949: (Segmentation:14-19 somites, RNA in situ); (Hatching:Long-pec, RNA in situ); 6 more
- im:7158329: (Segmentation:14-19 somites, RNA in situ)
- im:7159451: (Segmentation:14-19 somites, RNA in situ)
- im:7159607: (Segmentation:26+ somites, RNA in situ); (Pharyngula:Prim-15, RNA in situ); 4 more
- inhbaa: (Segmentation:14-19 somites, RNA in situ)
- isl1a: (Segmentation:14-19 somites, RNA in situ)
- itpkcb: (Segmentation:20-25 somites, RNA in situ); (Segmentation:26+ somites, RNA in situ); 2 more
- jmjd6 (jumonji domain containing 6, arginine demethylase and lysine hydroxylase): (Pharyngula:Prim-25, RNA in situ) PMID:15469976
- k31: (Hatching:Long-pec, RNA in situ) PMID:18366661
- kctd10: (Pharyngula:Prim-5, RNA in situ) PMID:24430697; (Hatching:Long-pec, RNA in situ) PMID:24705121; 3 more
- kdelr3: (Segmentation:14-19 somites, RNA in situ)
- kiaa0513: (Pharyngula:Prim-25, RNA in situ); (Pharyngula:Prim-15, RNA in situ); 4 more
- kirrel2: (Segmentation:14-19 somites, RNA in situ)
- klf17: (Pharyngula:Prim-15, RNA in situ); (Pharyngula:Prim-5, RNA in situ); 8 more
- klf3 (KLF transcription factor 3): (Pharyngula:Prim-25, RNA in situ) PMID:26015096
- krt97: (Pharyngula:Prim-25, RNA in situ); (Hatching:Long-pec, RNA in situ); 5 more
- lars1b (leucyl-tRNA synthetase 1b): (Segmentation:14-19 somites, RNA in situ)
- lims1: (Segmentation:20-25 somites, RNA in situ); (Pharyngula:Prim-5, RNA in situ); 1 more
- lman1: (Segmentation:14-19 somites, RNA in situ); (Segmentation:20-25 somites, RNA in situ); 2 more
- lmbrd2a (LMBR1 domain containing 2a): (Segmentation:14-19 somites, RNA in situ)
- lmf2b: (Segmentation:14-19 somites, RNA in situ); (Segmentation:20-25 somites, RNA in situ); 2 more
- lrrc59: (Segmentation:14-19 somites, RNA in situ)
- lrrfip2 (leucine rich repeat (in FLII) interacting protein 2): (Segmentation:26+ somites, RNA in situ); (Pharyngula:Prim-25, RNA in situ); 3 more
- malb: (Segmentation:14-19 somites, RNA in situ); (Segmentation:20-25 somites, RNA in situ); 2 more
- manf: (Segmentation:14-19 somites, RNA in situ)
- mctp2b (multiple C2 domains, transmembrane 2b): (Pharyngula:High-pec, RNA in situ); (Pharyngula:Prim-25, RNA in situ); 6 more
- me2 (malic enzyme 2, NAD(+)-dependent, mitochondrial): (Segmentation:26+ somites, RNA in situ); (Segmentation:20-25 somites, RNA in situ); 4 more
- mia2: (Pharyngula:Prim-5, RNA in situ); (Segmentation:14-19 somites, RNA in situ); 2 more
- mical2b (microtubule associated monooxygenase, calponin and LIM domain containing 2b): (Segmentation:14-19 somites, RNA in situ)
- mid1ip1b: (Pharyngula:Prim-5, RNA in situ) PMID:19439512
- mmp11a: (Hatching:Long-pec, immunohistochemistry) PMID:31816958
- mpp7a: (Pharyngula:Prim-5, RNA in situ) PMID:10446262
- msrb1a: (Segmentation:14-19 somites, RNA in situ)
- mvp: (Pharyngula:Prim-15, RNA in situ); (Segmentation:20-25 somites, RNA in situ); 4 more
- nansa: (Segmentation:14-19 somites, RNA in situ)
- npdc1a: (Segmentation:14-19 somites, RNA in situ)
- npy8br: (Hatching:Long-pec, RNA in situ) PMID:15891072; (Hatching:Pec-fin, RNA in situ) PMID:15891072
- nrip1a: (Pharyngula:Prim-5, RNA in situ); (Pharyngula:Prim-25, RNA in situ); 3 more
- nucb2a: (Segmentation:20-25 somites, RNA in situ); (Pharyngula:Prim-5, RNA in situ); 2 more
- ostc: (Segmentation:14-19 somites, RNA in situ)
- pacsin2 (protein kinase C and casein kinase substrate in neurons 2): (Segmentation:14-19 somites, RNA in situ)
- pank1b (pantothenate kinase 1b): (Segmentation:14-19 somites, RNA in situ)
- papss2b: (Segmentation:20-25 somites, RNA in situ); (Segmentation:14-19 somites, RNA in situ); 2 more
- pcdh15a: (Segmentation:14-19 somites, RNA in situ); (Pharyngula:Prim-5, RNA in situ) PMID:15634702
- pdia3 (protein disulfide isomerase family A, member 3): (Segmentation:14-19 somites, RNA in situ)
- pdia5: (Segmentation:14-19 somites, RNA in situ)
- pdia6: (Segmentation:20-25 somites, RNA in situ); (Segmentation:26+ somites, RNA in situ); 4 more
- pfn1: (Segmentation:26+ somites, RNA in situ); (Pharyngula:Prim-5, RNA in situ); 1 more
- pim2: (Pharyngula:Prim-15, RNA in situ); (Pharyngula:Prim-5, RNA in situ); 4 more
- pitx2: (Segmentation:20-25 somites, RNA in situ) PMID:27297886; (Segmentation:26+ somites, RNA in situ) PMID:23499657; 2 more
- pllp (plasmolipin): (Hatching:Long-pec, RNA in situ) PMID:25706235
- plod3: (Segmentation:14-19 somites, RNA in situ)
- plxna2: (Pharyngula:Prim-5, RNA in situ) PMID:29107805
- pmm2: (Segmentation:14-19 somites, RNA in situ)
- polr3gla: (Segmentation:14-19 somites, RNA in situ)
- ppib: (Segmentation:14-19 somites, RNA in situ)
- ppp1r1b: (Hatching:Long-pec, RNA in situ) PMID:27540357
- ppp1r37: (Segmentation:14-19 somites, RNA in situ)
- ppp3cb: (Hatching:Long-pec, RNA in situ) PMID:20652955
- ppp3cca: (Pharyngula:Prim-5, RNA in situ); (Segmentation:20-25 somites, RNA in situ); 2 more
- prdm1a: (Pharyngula:Prim-5, RNA in situ) PMID:15623803; (Pharyngula:Prim-5, RNA in situ) PMID:32044379; 4 more
- prdx4: (Segmentation:14-19 somites, RNA in situ)
- prkacaa (protein kinase, cAMP-dependent, catalytic, alpha, genome duplicate a): (Pharyngula:Prim-5, RNA in situ) PMID:30468770
- prkacba: (Pharyngula:Prim-5, RNA in situ) PMID:30468770
- prkcaa: (Pharyngula:Prim-25, RNA in situ); (Pharyngula:Prim-15, RNA in situ); 3 more
- ptpn2b: (Segmentation:14-19 somites, RNA in situ)
- quob: (Segmentation:14-19 somites, RNA in situ)
- rab11al: (Segmentation:14-19 somites, RNA in situ)
- rabl6a (RAB, member RAS oncogene family-like 6a): (Pharyngula:Prim-5, RNA in situ); (Segmentation:20-25 somites, RNA in situ); 2 more
- rac3a: (Pharyngula:Prim-5, RNA in situ); (Pharyngula:Prim-25, RNA in situ); 3 more
- rbms3: (Segmentation:10-13 somites, RNA in situ) PMID:23091072
- reep5: (Segmentation:14-19 somites, RNA in situ)
- rep15: (Pharyngula:Prim-5, RNA in situ); (Segmentation:14-19 somites, RNA in situ); 6 more
- rhbdl3: (Segmentation:14-19 somites, RNA in situ)
- rrbp1a: (Segmentation:14-19 somites, RNA in situ); (Segmentation:20-25 somites, RNA in situ); 2 more
- rrbp1b: (Segmentation:14-19 somites, RNA in situ)
- sack1fa: (Hatching:Long-pec, RNA in situ) PMID:39437839; (Pharyngula:Prim-5, RNA in situ) PMID:39437839; 1 more
- sb:cb307: (Pharyngula:Prim-5, RNA in situ); (Pharyngula:Prim-15, RNA in situ); 6 more
- sb:cb429: (Segmentation:14-19 somites, RNA in situ)
- sb:cb673 (sb:cb673): (Segmentation:14-19 somites, RNA in situ)
- sb:cb861: (Pharyngula:Prim-15, RNA in situ); (Pharyngula:Prim-25, RNA in situ); 4 more
- sb:eu487: (Segmentation:20-25 somites, RNA in situ); (Pharyngula:Prim-15, RNA in situ); 6 more
- scinlb: (Pharyngula:Prim-5, RNA in situ) PMID:19681161
- sdf2l1 (stromal cell-derived factor 2-like 1): (Pharyngula:Prim-15, RNA in situ); (Pharyngula:Prim-25, RNA in situ); 4 more
- sdf4: (Segmentation:14-19 somites, RNA in situ)
- sec22ba: (Segmentation:14-19 somites, RNA in situ)
- sec23a (Sec23 homolog A, coat complex II component): (Segmentation:14-19 somites, RNA in situ)
- sec61a1a: (Segmentation:14-19 somites, RNA in situ)
- sec61a1b: (Segmentation:14-19 somites, RNA in situ)
- sec61b: (Segmentation:14-19 somites, RNA in situ)
- sec61g: (Segmentation:14-19 somites, RNA in situ)
- sel1l: (Pharyngula:Prim-5, RNA in situ) PMID:29215726
- selenom: (Segmentation:14-19 somites, RNA in situ)
- selenow1: (Hatching:Long-pec, RNA in situ); (Pharyngula:High-pec, RNA in situ); 6 more
- serp1: (Segmentation:20-25 somites, RNA in situ); (Segmentation:26+ somites, RNA in situ); 2 more
- serpinb1 (serpin peptidase inhibitor, clade B (ovalbumin), member 1): (Segmentation:20-25 somites, RNA in situ); (Segmentation:14-19 somites, RNA in situ); 6 more
- sgsm3: (Segmentation:14-19 somites, RNA in situ)
- sh3gl1a (SH3-domain GRB2-like 1a): (Segmentation:26+ somites, RNA in situ) PMID:18413315; (Segmentation:14-19 somites, RNA in situ) PMID:18413315
- shox: (Pharyngula:Prim-5, RNA in situ) PMID:21731768
- sidt2: (Segmentation:14-19 somites, RNA in situ)
- slc13a3: (Pharyngula:Prim-5, RNA in situ) PMID:21873665
- slc17a5: (Segmentation:14-19 somites, RNA in situ)
- slc17a9b: (Segmentation:14-19 somites, RNA in situ)
- slc25a24: (Segmentation:14-19 somites, RNA in situ); (Segmentation:20-25 somites, RNA in situ); 2 more
- slc2a10: (Hatching:Long-pec, RNA in situ) PMID:21553381
- slc30a1a: (Pharyngula:Prim-5, RNA in situ) PMID:32199393
- slc31a2: (Segmentation:14-19 somites, RNA in situ)
- slc35b1: (Segmentation:14-19 somites, RNA in situ)
- slc39a10 (solute carrier family 39 member 10): (Segmentation:26+ somites, RNA in situ); (Pharyngula:Prim-5, RNA in situ); 2 more
- slc3a2b: (Pharyngula:Prim-5, RNA in situ)
- slc5a2: (Segmentation:14-19 somites, RNA in situ)
- slc71a1-2: (Pharyngula:Prim-5, RNA in situ) PMID:36124551; (Segmentation:14-19 somites, RNA in situ) PMID:36124551
- smad10a: (Segmentation:14-19 somites, RNA in situ)
- soat1: (Hatching:Long-pec, RNA in situ) PMID:27936201
- soat2: (Hatching:Long-pec, RNA in situ) PMID:27936201
- sorl1: (Segmentation:14-19 somites, RNA in situ)
- spty2d1: (Segmentation:14-19 somites, RNA in situ)
- ssr1: (Pharyngula:Prim-5, RNA in situ); (Segmentation:14-19 somites, RNA in situ); 2 more
- ssr3: (Segmentation:14-19 somites, RNA in situ)
- ssr4 (signal sequence receptor, delta): (Segmentation:14-19 somites, RNA in situ)
- st6gal2a: (Pharyngula:Prim-5, RNA in situ) PMID:20855889
- st6gal2b: (Hatching:Long-pec, RNA in situ) PMID:20855889; (Pharyngula:Prim-5, RNA in situ) PMID:20855889; 2 more
- stk10: (Segmentation:14-19 somites, RNA in situ)
- stt3a: (Segmentation:14-19 somites, RNA in situ)
- stx3b: (Segmentation:14-19 somites, RNA in situ)
- sucla2: (Segmentation:14-19 somites, RNA in situ)
- surf4l: (Pharyngula:Prim-5, RNA in situ); (Segmentation:20-25 somites, RNA in situ); 2 more
- svopl: (Pharyngula:Prim-15, RNA in situ); (Segmentation:26+ somites, RNA in situ); 4 more
- syvn1: (Segmentation:14-19 somites, RNA in situ)
- tent5ba: (Segmentation:14-19 somites, RNA in situ); (Segmentation:26+ somites, RNA in situ); 2 more
- tmco1: (Segmentation:14-19 somites, RNA in situ)
- tmed10: (Segmentation:14-19 somites, RNA in situ)
- tmed9: (Segmentation:14-19 somites, RNA in situ)
- tmem17: (Segmentation:14-19 somites, RNA in situ)
- tmem229b: (Segmentation:20-25 somites, RNA in situ); (Segmentation:26+ somites, RNA in situ); 1 more
- tob1a (transducer of ERBB2, 1a): (Segmentation:14-19 somites, RNA in situ); (Pharyngula:Prim-5, RNA in situ) PMID:16890162
- tram1: (Segmentation:14-19 somites, RNA in situ); (Segmentation:20-25 somites, RNA in situ); 2 more
- tram2: (Segmentation:14-19 somites, RNA in situ)
- tyrp1b: (Segmentation:26+ somites, RNA in situ); (Segmentation:20-25 somites, RNA in situ); 1 more
- uap1: (Segmentation:14-19 somites, RNA in situ)
- uba5: (Segmentation:14-19 somites, RNA in situ)
- ufm1: (Segmentation:14-19 somites, RNA in situ)
- ufsp2: (Segmentation:14-19 somites, RNA in situ)
- ulk2: (Segmentation:14-19 somites, RNA in situ)
- uqcrfs1: (Segmentation:14-19 somites, RNA in situ)
- vtg3: (Segmentation:14-19 somites, RNA in situ)
- wu:gcd36a07: (Pharyngula:Prim-25, RNA in situ); (Hatching:Long-pec, RNA in situ); 2 more
- xbp1: (Pharyngula:Prim-25, RNA in situ); (Pharyngula:Prim-5, RNA in situ); 8 more
- zgc:100829: (Segmentation:14-19 somites, RNA in situ)
- zgc:136493: (Hatching:Long-pec, RNA in situ); (Segmentation:14-19 somites, RNA in situ); 6 more
- zgc:158403: (Segmentation:14-19 somites, RNA in situ)
- zgc:162964: (Segmentation:14-19 somites, RNA in situ)
- zgc:92380: (Segmentation:26+ somites, RNA in situ); (Hatching:Long-pec, RNA in situ); 6 more

Structure: hatching gland
A transversely oriented set of cells located deep to the EVL on the pericardial membrane, especially prominent during pharyngula period because of the brightly refractile cytoplasmic granules (containing hatching enzymes) of the principal cells of the gland.
Identifier: ZFA:0000026
Synonyms: hgg
Parent terms: is a anatomical entity; is a embryonic structure
